Gene list: SKM1
Species: Homo sapiens
Database: Harmonizome dataset CCLE Cell Line Gene Mutation Profiles
Set type: cell line
Association: gene-cell line associations by mutation of gene in cell line
Measurement: gene mutation by hybrid capture sequencing

Genes (86):
TTN, NCAM1, NOTCH4, TP53, NPR1, TRIM36, KAT6B, MUTYH, AKAP6, HSP90B1, MYLK, KSR1, MAPK4, GRIA3, MSH2, MAP2K1, EDN1, RECQL4, PCM1, NR1H2, RPS6KA5, RIOK3, ROCK2, FN1, DST,
CTBP2, CEP43, SPTAN1, SLC6A8, FBXW7, CDK11B, NFIA, OSR1, OR2L13, MCM3AP, NUP210, TRPS1, ALPK2, CXCL12, FMN2, KRAS, ETV1, AAK1, AURKC, TPH1, ALPK1, ADAMTSL3, VRK3, CACNB2, RPS6KC1,
ADAM28, ILK, ADGRG4, OBSCN, DACH1, GUCY2C, ASPH, DGKB, TEC, CHRNA5, MAP3K14, EPHA6, NPRL2, CREB3L2, AKAP12, PRKDC, VEGFC, TRPM6, PI4KA, RICTOR, SPEN, CLTCL1, RAG1, ACACA, PGR,
NF2, LRP2, CBFA2T3, SEPTIN9, FGFR3, PAX3, NEK3, STK31, PRKCE, LATS2, REM1
